Organism: Homo sapiens
Source: Harmonizome dataset HMDB Metabolites of Enzymes
Set type: metabolite
Association: protein-metabolite associations by manual literature curation
Measurement: association by literature curation

Genes (10):
DIO2 SLCO1C1 SULT6B1 DIO3 DIO1 SLCO1B1 SLC3A2 TPO SERPINA7 TTR

Gene set: Thyroxine
An iodothyronine compound having iodo substituents at the 3-, 3'-, 5- and 5'-positions. (Chemical Entities of Biological Interest Ontology, CHEBI_30660)
Link: http://www.hmdb.ca/metabolites/HMDB00248
